APP
Homo sapiens, miEAA, miRTarBase mature

microRNAs (83):
hsa-miR-106b-5p, hsa-miR-424-5p, hsa-miR-423-3p, hsa-miR-297, hsa-miR-6502-3p, hsa-miR-532-3p, hsa-miR-1229-5p, hsa-miR-4495, hsa-miR-497-5p, hsa-miR-522-3p, hsa-miR-5093, hsa-miR-567, hsa-miR-1276, hsa-miR-4786-5p, hsa-miR-20a-5p, hsa-miR-3606-5p, hsa-miR-224-3p, hsa-miR-3132, hsa-miR-196a-5p, hsa-let-7a-5p, hsa-miR-6864-3p, hsa-miR-5011-5p, hsa-miR-222-3p, hsa-miR-579-3p, hsa-miR-1238-3p,
hsa-miR-3620-3p, hsa-miR-4709-3p, hsa-miR-500a-5p, hsa-miR-298, hsa-miR-195-5p, hsa-miR-17-5p, hsa-miR-190a-3p, hsa-miR-548az-3p, hsa-miR-548f-3p, hsa-miR-6838-5p, hsa-miR-583, hsa-miR-490-5p, hsa-miR-15a-5p, hsa-miR-3646, hsa-miR-5584-5p, hsa-miR-6780a-3p, hsa-miR-664b-3p, hsa-miR-197-5p, hsa-miR-101-3p, hsa-miR-5582-3p, hsa-miR-5696, hsa-miR-3908, hsa-miR-302b-5p, hsa-miR-548ar-3p, hsa-miR-3924,
hsa-miR-551b-5p, hsa-miR-455-3p, hsa-miR-106a-5p, hsa-miR-944, hsa-miR-424-3p, hsa-miR-548a-3p, hsa-miR-6073, hsa-miR-328-3p, hsa-miR-670-3p, hsa-miR-302d-5p, hsa-miR-3672, hsa-let-7a-2-3p, hsa-miR-4698, hsa-let-7g-3p, hsa-miR-130a-3p, hsa-miR-6504-3p, hsa-miR-548e-3p, hsa-miR-3662, hsa-miR-484, hsa-miR-520c-3p, hsa-let-7d-5p, hsa-miR-16-5p, hsa-miR-4311, hsa-miR-15b-5p, hsa-miR-3688-3p,
hsa-miR-144-3p, hsa-miR-3120-3p, hsa-miR-1260b, hsa-miR-545-5p, hsa-miR-4484, hsa-miR-6881-3p, hsa-miR-548ad-3p, hsa-miR-7111-3p
